Transcription factor: Tfap2a (transcription factor AP-2, alpha)
Species: Mus musculus
Database: TransmiR v3, ChIP-seq

Level 1: binding at a predicted promoter (171):
mmu-let-7a-2, mmu-let-7i, mmu-mir-100, mmu-mir-101c, mmu-mir-103-2, mmu-mir-106b, mmu-mir-107, mmu-mir-10b, mmu-mir-12180, mmu-mir-12181, mmu-mir-12185, mmu-mir-12191, mmu-mir-12192, mmu-mir-12194, mmu-mir-12195, mmu-mir-12196, mmu-mir-12197, mmu-mir-12201, mmu-mir-1231, mmu-mir-130a, mmu-mir-132, mmu-mir-137, mmu-mir-141, mmu-mir-146b, mmu-mir-17,
mmu-mir-1843a, mmu-mir-1893, mmu-mir-1895, mmu-mir-1898, mmu-mir-18a, mmu-mir-1902, mmu-mir-1905, mmu-mir-191, mmu-mir-1938, mmu-mir-1941, mmu-mir-1943, mmu-mir-1946b, mmu-mir-1954, mmu-mir-1956, mmu-mir-1967, mmu-mir-196a-1, mmu-mir-196b, mmu-mir-1970c, mmu-mir-1971, mmu-mir-1982, mmu-mir-199a-2, mmu-mir-19a, mmu-mir-19b-1, mmu-mir-1b, mmu-mir-200c,
mmu-mir-204, mmu-mir-20a, mmu-mir-212, mmu-mir-214, mmu-mir-219b, mmu-mir-25, mmu-mir-26a-2, mmu-mir-29a, mmu-mir-29b-1, mmu-mir-3057, mmu-mir-3063, mmu-mir-3064, mmu-mir-3069, mmu-mir-3073a, mmu-mir-3074-1, mmu-mir-3083b, mmu-mir-3088, mmu-mir-3089, mmu-mir-3092, mmu-mir-3095, mmu-mir-3098, mmu-mir-30c-1, mmu-mir-30d, mmu-mir-30e, mmu-mir-3100,
mmu-mir-3101, mmu-mir-3109, mmu-mir-330, mmu-mir-345, mmu-mir-3473f, mmu-mir-350, mmu-mir-3968, mmu-mir-425, mmu-mir-5104b, mmu-mir-5110, mmu-mir-5113, mmu-mir-5124a, mmu-mir-5129, mmu-mir-5135, mmu-mir-5136, mmu-mir-546, mmu-mir-5627, mmu-mir-592, mmu-mir-6236, mmu-mir-6369, mmu-mir-6374, mmu-mir-6386, mmu-mir-6394, mmu-mir-6399, mmu-mir-6409,
mmu-mir-6417, mmu-mir-6418, mmu-mir-652, mmu-mir-6538, mmu-mir-664, mmu-mir-6909, mmu-mir-6911, mmu-mir-6919, mmu-mir-6921, mmu-mir-6922, mmu-mir-6923, mmu-mir-6924, mmu-mir-6927, mmu-mir-6930, mmu-mir-6932, mmu-mir-6933, mmu-mir-6937, mmu-mir-6941, mmu-mir-695, mmu-mir-6951, mmu-mir-6982, mmu-mir-6987, mmu-mir-6988, mmu-mir-6990, mmu-mir-6996,
mmu-mir-7004, mmu-mir-701, mmu-mir-7012, mmu-mir-7014, mmu-mir-7018, mmu-mir-7019, mmu-mir-7023, mmu-mir-7025, mmu-mir-7036a, mmu-mir-7043, mmu-mir-7044, mmu-mir-7048, mmu-mir-7051, mmu-mir-7057, mmu-mir-7059, mmu-mir-7076, mmu-mir-7079, mmu-mir-708, mmu-mir-7085, mmu-mir-7089, mmu-mir-7091, mmu-mir-7220, mmu-mir-7227, mmu-mir-7237, mmu-mir-7239,
mmu-mir-7578, mmu-mir-762, mmu-mir-7659, mmu-mir-7669, mmu-mir-7671, mmu-mir-7685, mmu-mir-7b, mmu-mir-8091, mmu-mir-8097, mmu-mir-8103, mmu-mir-8105, mmu-mir-8108, mmu-mir-8111, mmu-mir-8115, mmu-mir-8119, mmu-mir-8120, mmu-mir-874, mmu-mir-9-2, mmu-mir-92a-1, mmu-mir-93, mmu-mir-9718

Level 2: binding at a promoter supported by high-throughput data (174):
mmu-mir-207, mmu-mir-26b, mmu-mir-7050, mmu-mir-6926, mmu-mir-711, mmu-mir-5106, mmu-mir-6403, mmu-mir-3058, mmu-let-7f-1, mmu-mir-3091, mmu-mir-7657, mmu-mir-6955, mmu-mir-744, mmu-mir-8114, mmu-mir-7016, mmu-mir-7063, mmu-mir-7677, mmu-mir-6391, mmu-mir-1936, mmu-mir-27a, mmu-mir-125a, mmu-mir-29b-2, mmu-mir-1931, mmu-mir-5103, mmu-mir-1968,
mmu-mir-7648, mmu-mir-7664, mmu-mir-193a, mmu-mir-6539, mmu-mir-1192, mmu-mir-7074, mmu-mir-692-1, mmu-mir-7060, mmu-mir-5130, mmu-mir-709, mmu-mir-702, mmu-mir-6904, mmu-mir-7034, mmu-mir-6916, mmu-mir-7021, mmu-mir-7116, mmu-mir-760, mmu-mir-1933, mmu-mir-6345, mmu-mir-6993, mmu-mir-6965, mmu-mir-7036b, mmu-mir-29c, mmu-mir-5131, mmu-let-7c-2,
mmu-mir-3076, mmu-mir-7213, mmu-mir-693, mmu-mir-301a, mmu-mir-1949, mmu-mir-1958, mmu-mir-6964, mmu-mir-7238, mmu-mir-7231, mmu-mir-7001, mmu-mir-3066, mmu-mir-1291, mmu-mir-7061, mmu-mir-7026, mmu-mir-7674, mmu-mir-7115, mmu-mir-340, mmu-mir-6939, mmu-let-7a-1, mmu-mir-7041, mmu-mir-1929, mmu-mir-6958, mmu-mir-7052, mmu-mir-7675, mmu-mir-5123,
mmu-mir-146a, mmu-mir-6975, mmu-mir-7042, mmu-mir-30a, mmu-mir-5709, mmu-mir-15a, mmu-mir-32, mmu-mir-7008, mmu-mir-7667, mmu-mir-7663, mmu-mir-186, mmu-mir-6920, mmu-mir-6898, mmu-mir-6947, mmu-mir-365-1, mmu-mir-6400, mmu-mir-6371, mmu-mir-6902, mmu-mir-1306, mmu-mir-706, mmu-mir-8094, mmu-mir-130b, mmu-mir-7650, mmu-mir-6944, mmu-mir-125b-1,
mmu-mir-6913, mmu-mir-8107, mmu-mir-6997, mmu-mir-5133, mmu-mir-6896, mmu-mir-7045, mmu-mir-7668, mmu-mir-1199, mmu-mir-7027, mmu-mir-6976, mmu-mir-6979, mmu-mir-7029, mmu-mir-28a, mmu-let-7d, mmu-mir-8106, mmu-mir-7075, mmu-mir-1892, mmu-mir-1960, mmu-mir-5619, mmu-mir-7682, mmu-mir-30c-2, mmu-mir-185, mmu-mir-5116, mmu-let-7b, mmu-mir-155,
mmu-mir-7653, mmu-mir-16-1, mmu-mir-1942, mmu-mir-3077, mmu-mir-5134, mmu-mir-6963, mmu-let-7e, mmu-mir-1950, mmu-mir-7655, mmu-mir-7665, mmu-mir-6991, mmu-mir-5618, mmu-mir-6954, mmu-mir-3473d, mmu-mir-7033, mmu-mir-5098, mmu-mir-7092, mmu-mir-5100, mmu-mir-5125, mmu-mir-6541, mmu-mir-31, mmu-mir-3108, mmu-mir-1966, mmu-mir-6942, mmu-mir-24-2,
mmu-mir-7687, mmu-mir-3618, mmu-mir-99b, mmu-mir-26a-1, mmu-mir-3084-1, mmu-mir-103-1, mmu-mir-151, mmu-mir-301b, mmu-mir-6925, mmu-mir-3084-2, mmu-mir-7040, mmu-mir-1948, mmu-mir-8092, mmu-mir-8112, mmu-mir-7a-1, mmu-mir-23a, mmu-mir-3082, mmu-mir-343, mmu-mir-8098, mmu-mir-3473g, mmu-mir-5128, mmu-mir-7661, mmu-mir-7068, mmu-mir-193b
